Gene set: EHEB
Species: Homo sapiens
Database: Harmonizome dataset CCLE Cell Line Gene Expression Profiles
Description: Human chronic B cell leukemia cell line;established from the peripheral blood of a 69-year-old woman with B-CLL (chronic lymphocytic leukemia) prior treatment by EBV-transformation in 1988; cell line may represent rather a B-lymphoblastoid cell line than a bona fide B-CLL cell line. (BRENDA Tissue and Enzyme Source Ontology, BTO_0003276)
Set type: cell line
Association: gene-cell line associations by differential expression of gene across cell lines
Measurement: gene expression by microarray

High expression (646):
EMX1, PARP15, FMNL3, FAM30A, FGR, TFEB, PARP9, CBLN3, ATP8A1, SEMA7A, MKNK2, THEMIS2, TREX1, HLA-F, ADGRA3, LILRB1, IFI44L, LAPTM5, CCDC28B, MSL3, CCL4, HLA-DQA1, TBX21, CCL22, DNAH17,
MARCO, IFNA2, GTSF1L, LOC400958, ZBTB32, BTLA, EBI3, HLA-DPB1, ENTPD1, HLA-DQB1, IPCEF1, SIDT1, ACADM, MCOLN2, HVCN1, SNX11, TRIM69, MIR155HG, HLA-E, TNFSF9, IL18BP, PPP2R2C, TACC1, DUSP2, RILPL2,
IFI30, RIN3, POLK, TMC6, UBA7, RUNX3, FNBP1, XAF1, ZDHHC18, HCP5, CCDC88B, LINC01148, CXCR3, SLAMF1, RGS1, TNFRSF1B, CMA1, CCL19, OAS2, PHYHIP, CYTH1, NFKBIE, CD40, IGSF22, ISCU,
TRAFD1, NFKB2, TYK2, WDR91, IFNG, CD74, EPHB1, DMD, ADPRH, NLRC5, MAPK10, CLUHP3, PASK, HCG26, TAP1, MX2, TSPAN33, ANKRD44, XIRP1, GABRA4, ZC3H12D, CD80, TYW3, UGT2B17, SP100,
CD300A, SHFL, ZMAT3, CCND2, UNC119, PTPN6, P2RY10, ABCA12, RHOG, PLEK, LRRK2, IL4I1, TNFSF14, EGR2, ARHGAP31, RAB8B, ZC3H12C, MOB1A, TRIM21, FCMR, CYLD, OAS3, CEPT1, MOB3A, ARHGAP17,
STAT1, AAA1, TRIM22, LYSMD2, CD53, IQSEC1, TNF, IL12B, CCL1, KRTAP17-1, LAG3, CTC1, AKAP13, PPP1R16B, NFKBIA, TNFRSF13B, TRAF1, IRF7, SLAMF6, MMAA, IL21R, CFLAR, MAST3, PSMB9, CD48,
NFKBID, TNIP1, STAT2, GRHPR, OLAH, DRAM2, SEC24C, LCP1, PPM1K, SP110, FAM174B, RASAL3, GPR15, TNFRSF13C, LTA, DOT1L, ZNF267, PLA1A, SERPINB9, IFI35, HCLS1, MIR4500HG, TMEM140, TLK1, CMTR1,
PTK2B, AFTPH, LAP3, AKAP11, CDC42SE2, ALPK1, GPSM3, CD86, MAP4K1, CPEB4, CCDC32, HLA-DQB2, MFN1, OGA, IRF9, BLNK, LINC00158, INTS6L, CHFR, TNFAIP3, ZNFX1, LGALS13, CD22, NCR2, SPIC,
MMP20, PRL, C5AR1, TMEM213, F13A1, LINC03040, ILDR1, MTMR4, TLR10, DSC1, RAB9A, SLCO5A1, FAS, GPR132, PAK1, HLA-J, HIVEP1, SFT2D1, PARP14, MNDA, ZP4, CCR6, TNFAIP8, PLEKHO2, IL15,
SAMD9L, ANO9, LY9, KCNN3, EIF2AK2, EVI2B, PIK3R5, IZUMO4, FCRL4, CLDN14, ZNF318, CES5A, SNX4, ANXA6, DTX3L, RUBCN, TNIP2, IFIH1, MS4A1, VRK2, NFKB1, MIR29C, SNX20, APOL3, ST3GAL2,
GANC, SASH3, HLA-DMB, L1TD1, LRCH1, UBE2L6, ADGRE1, KLK1, CD82, CCL18, LY75, MOXD1, MAP3K5, CARINH, GBA3, PBX4, BCL2A1, DENND1C, DHX58, ITGAD, C1RL-AS1, AQP9, NLRP1, GPCPD1, SYNGR2,
SPG11, PYHIN1, GPR137B, CRTC2, RNF19A, STX11, CNTNAP1, RASGRP3, BTAF1, DPYS, CNTLN, CD37, STK10, IRF5, TYMP, CD52, MED26, NOD2, ZFP36, ADGRE5, IL2RB, HLA-DPA1, NT5C3A, LCE1B, IKZF2,
CBLN2, TNFRSF14, BTNL9, CD274, UVRAG, LNPEP, HLA-DOA, TMPRSS11B, GUCY1B1, PTPN22, SWAP70, CSN2, SP140, EPS15, ARHGAP30, LOC100130100, NIN, LINC00307, LSP1, SGPP2, CD69, PRKCD, NBEAL2, TUT7, BTN3A2,
CTSS, MX1, GASK1A, HLA-DRB1, RNF148, ARPC5, TRAPPC10, RBM19, HCK, CD19, PIK3CD, SLAMF7, TMC8, CLC, FCER2, TLR6, MTERF4, PHF11, IFI44, NECAP2, OGT, ABCA5, PGLYRP4, IGFLR1, DENND6B,
STRADA, NME8, MAN2B1, APOBEC3G, TNFRSF8, RAD50, PRRT3, ITGAX, CYS1, SOCS1, CSRNP1, MAN2C1, TLR7, RCBTB2, UNC13C, ASMT, RB1, PHF21A, TMEM131L, EPSTI1, LAMP3, PRSS50, TNFRSF11A, IRF2, MDFIC,
POU3F1, HLA-DMA, IVL, NPR1, IGKC, CLIC6, ICAM3, RABGAP1L, LGALS14, TMEM277P, POU2F2, INPP5D, BTN3A3, RAB21, GPHN, CCR7, TEX9, UBD, ANO3, CASP1, GMIP, KIF3A, PSMB10, TRAF3, C3orf38,
SLC6A4, HAAO, CSK, ADAM22, PKHD1L1, CSF1, PSMB8, SLC15A3, AICDA, LPXN, DENND4A, VNN2, BTN3A1, SHOC2, USP48, TIFA, IKZF3, TPO, H3C1, CLEC2D, CACNB4, POPDC2, ALDH1L1, FAM218A, TNFSF11,
GPR65, EDRF1, ILRUN, LRRK1, PLCG2, IRF8, GPR55, PBX3, MICAL1, FCRL5, GNG8, ABI3, AIM2, PIP5K1C, MB21D2, HLA-DRA, DNASE1L3, LY86, BTN2A2, SEPTIN1, CRP, RAB3GAP2, ESAM, COL9A2, ISG20,
ZNF589, GIMAP8, PPM1A, VPS33B, TRIM38, UPB1, LOC100506431, KLF8, MAP4K2, TRIP12, SNX25, COMMD1, WNK1, FEZ1, CACNA1E, DDHD1, ITGB7, PPTC7, TMCC3, ERICH5, MALRD1, MYO1G, TCIRG1, TAPBP, ADAR,
DOCK10, PPP1R7, MYD88, STK4, PI4K2B, PRKD2, RAB29, DDI1, ZNF224, NOTCH4, ACKR1, ACHE, CTSH, EED, RNF180, CLEC16A, TEP1, TAP2, TBK1, FCGR2B, GFOD1, PSME1, UGT2A3, FBRS, CLIP2,
TSLIG1, SNX8, N4BP1, DUSP5, FBXO46, SAMD10, DSG1, NEDD1, MYO9B, BCAS3, TRIM5, RFX5, STAP1, PTGIR, FCHSD2, TENT2, TAPBPL, RAP2C, ABCB4, PCBP1, DAPP1, DOCK2, C20orf204, IL3RA, EVC,
KLRD1, PPP3CC, PPP3CB, LOC100507330, CCR9, CAMP, EGR3, TRAF3IP3, PSD4, CYP2C19, TMEM106A, ITGB2, PNOC, PPM1M, AKNA, EML3, SMAP2, XRN1, RELT, FGD2, EXTL2, TLR1, BTG1, AXDND1, OR51I1,
MALT1, DNAJB14, NCOA3, ENKUR, GGA3, TP73, FAM169A, NR3C1, CPNE5, LINC00515, HLA-G, TTC9, CFAP54, DNAJC14, LOC100049716, ARHGAP9, ISG15, CD70, ACOX3, UBXN1, TERF2IP, GRIPAP1, RASGRP1, GIMAP2, LY86-AS1,
IL10, CACNB2, RAPGEF1, CD58, GPR84, LOC100506258, PCSK7, CYTH4, CDKN1A, H2AC16, PARP10, SEMA4A, ZPBP2, CORO1A, APOBEC3C, PDCD1, PILRA, GPATCH2L, ELK1, CMKLR1, CD200, GIMAP4, PRKCH, MITD1, MAPKAP1,
WDFY4, GVINP1, RASSF5, TMEM243, CCR10, DUSP22, KDM2B, SEPTIN8, SYNPO, OAS1, ZBTB24, USP15, IMPA1, ZMIZ2, ARID5A, TPRG1, SLC25A12, MAP3K8, PARVB, ARHGAP10, CXorf65, STAT6, TRPV2, TANK, BATF,
ADAM8, HIVEP3, CC2D2B, PDCD1LG2, BLK, LOC100506851, ZNF44, IL12RB1, HCST, MR1, COL24A1, HLA-A, NDE1, OPN1SW, B3GNT2, BIRC3, RAB2B, DGKD, TET3, LYN, AMPD3

Low expression (239):
KCNV2, APLP2, CUX1, LRRC59, SETD7, NACAD, ANKMY2, CEBPB, POMT2, MED13L, LDHD, DSTYK, ADI1, DNMT3B, TSPAN13, SCAMP1, MEX3D, CCHCR1, BCL6, B3GLCT, BZW2, METTL9, RCN2, DIRC1, C17orf58,
PGRMC1, TCF7L2, CERS2, DAGLA, FBXO24, LRRC8A, SAPCD2, SCML2, PGRMC2, FGF4, PHC2, PKNOX1, SRD5A3, ARMC3, CLINT1, CMTM4, PXYLP1, ASB13, SLC22A11, LOXHD1, ZNRF3, PRKCI, RAB11FIP5, HDAC4, TXNRD1,
KRT82, ZIM3, PRDX6, LCLAT1, ANKS6, CKLF, HPCAL1, CNIH4, RHEB, FZD5, CCT5, SAC3D1, FMNL2, DPM3, PHF10, SOX12, DET1, DCST2, COLGALT1, HMGCLL1, CBY1, MCUR1, ID1, SKI, ITGAE,
SLC23A2, DOCK3, TLDC2, VEZF1, MLXIP, MSH4, MTCL1, REXO2, REG1B, OSBPL1A, ELOB, SNX30, SMURF2, KIAA1614, LRAT, LOC100506858, ATOH1, SPIN1, HSBP1, MICALL2, KCNH8, PCYOX1, MTSS2, TMEM65, STK39,
ZNF69, PLEKHG5, PC, PTK7, PAK4, SMAD5, UAP1, ZNF683, NACC2, HLCS, ZNF362, ATCAY, TTYH1, HILPDA, LOC642852, TSPAN3, KBTBD2, DNAJB1, C1orf35, RFK, NDRG1, TST, EPHX1, TRIP13, DRC8,
KLF3, RPTOR, C5orf24, BAG3, SH3PXD2B, IFT140, TMEM147, TPD52L2, OAT, ARPC1A, FXYD7, ANLN, CHPF, TRBV7-3, NR2F6, MAGEF1, S100A10, STX3, NUMBL, MTFR1, IL20RB, SPACA6, MXRA7, SUPT3H, RBFOX2,
DBN1, BACE1, CFAP119, MPST, VAMP3, ZNF334, MED20, IBSP, PACS2, AANAT, EGLN1, MAP4K4, FAM219A, PEX11G, PRDX4, PSRC1, H1-10, TXNRD3, TXNDC12, GTF2IRD1, TSPAN4, WASL, CLCN2, CEP70, LIMS1,
SEC14L4, SLC49A4, LOC100129550, KCTD4, USH2A, ING2, GPSM2, INPP5F, EFNA2, TCFL5, TSC22D1, FAM81B, TTC28-AS1, LRP5, HAS2, SELENON, POFUT1, SLC48A1, HGSNAT, RCAN3, PLEKHG4, KDELR3, IMPA2, TMEM71, RANBP3L,
LRP11, PPP2CB, DPY19L4, DSTN, TJP3, BIRC5, PPP4R1, THRA, UQCC3, C1orf198, NFIL3, DESI2, C9orf152, YAE1, TBC1D16, BRPF3, SERINC5, FOXP1, ZNF395, B9D1, CCKAR, OSCAR, PELI3, UBL4A, MICAL3,
NGRN, OR8B8, RAB40C, HACD3, LOC440981, ITGA6, ANKRD40, KLHL21, BARHL1, DNTTIP1, KDELR2, NSG2, SNX21, SLC39A10
